Organism: Homo sapiens
Source: CellMarker 2.0
Tissue: Peripheral blood
Condition: normal

Marker genes (5):
- CD4 (CD4 molecule): experiment (PMID 2589983)
- CD8A (CD8 subunit alpha): reported as CD8; experiment (PMID 2589983)
- ITGAM (integrin subunit alpha M): experiment (PMID 2589983)
- Leu-2a: experiment (PMID 11193739)
- SELL (selectin L): reported as CD62L; experiment (PMID 2589983)

Cell type: Suppressor T cell, Peripheral blood
Cell Ontology: CL:0000815
Papers: T lymphocyte subsets in the peripheral blood in patients with primary biliary cirrhosis. Arerugi = [Allergy] 1989 (PMID 2589983) | Immunocytochemical analysis of cellular infiltrates in human appendicitis. Surgery today 2001 (PMID 11193739)
